Organism: Canis lupus familiaris
Source: Gene Ontology annotations
Aspect: cellular component
Evidence codes: IEA electronic annotation

Genes annotated directly: part of, IEA (4):
- RBFA (ribosome binding factor A)
- TRMT112
- RIOK1 (RIO kinase 1)
- THUMPD2 (THUMP domain containing 2)

Further genes annotated to more specific terms (92):
UTY, BUD23, KDM1A, SETD1A, PAXIP1, MGA, CLNS1A, WDR5B, MTF2, THUMPD3, TEX10, RUVBL1, A0A8I3PBG7, KMT2D, METTL1, COPRS, HDAC2, KAT8, SNRPB, A0A8I3Q3B3, NCOA6, RBM15, TAF7, PRMT5, BOD1L1,
A0A8I3S9X7, JARID2, ASH2L, MCRS1, WDR4, METTL14, HCFC1, RBM15B, SUZ12, A0A8I3NED1, CXXC1, TRIM37, LOC607384, INO80C, HCFC2, HSD17B10, A0A8I3NFT6, PHF20, CBLL1, WDR77, EED, TRMT10C, WTAP, EPOP, METTL3,
RNF2, METTL4, SETD1B, DNMT3L, PHF1, MEN1, CHD8, PHF19, TRMT11, ALKBH8, TAF6, PRPF31, VIRMA, KDM6A, WDR82, CBX5, RBBP4, PRMT1, ERH, TAF4, EZH1, KMT2B, EZH2, BACC1, DPY30,
PAGR1, METTL5, RBBP5, DYDC1, E2F6, RCOR1, WDR5, DYDC2, KDM6B, HEMK2, TRMT61A, TRMT6, A0A8I3Q4U9, AEBP2, KMT2A, SENP3, RUVBL2

GO term: methyltransferase complex
A protein complex that possesses methyltransferase activity.
Identifier: GO:0034708
Parent terms: is a transferase complex; part of intracellular anatomical structure
Child terms with annotated genes: methylosome (10); histone methyltransferase complex (61); eRF1 methyltransferase complex (1); RNA N6-methyladenosine methyltransferase complex (13); tRNA methyltransferase complex (13)
